abnormal synovial joint capsule morphology
Mus musculus, Mouse Genome Informatics, Mammalian Phenotype annotations of single-gene genotypes

any structural anomaly of the sac or its contents that encloses the articulating ends of bones participating in a synovial joint

Identifier: MP:0000997
Synonyms: abnormal articular capsule morphology; abnormal capsula articularis morphology; abnormal joint capsule morphology; abnormal joint fibrous capsule morphology
Parent terms: is a abnormal synovial joint morphology

Genes whose perturbation gives this phenotype (4):
- aol: aol/aol PMID:9606425
- Il6st (interleukin 6 signal transducer): Il6st<tm1Ard>/Il6st<tm1Ard> PMID:11457894
- Sharpin (SHANK-associated RH domain interacting protein): Sharpin<cpdm>/Sharpin<cpdm> PMID:8362989
- Smad3 (SMAD family member 3): Smad3<tm1Cxd>/Smad3<tm1Cxd> PMID:11285272
